Organism: Homo sapiens
Source: Gene Ontology annotations
Aspect: biological process
Further genes annotated only to more specific terms: 622
Evidence codes: IBA biological aspect of ancestor; IDA direct assay; IEA electronic annotation; IMP mutant phenotype; ISS sequence or structural similarity; NAS non-traceable author statement; TAS traceable author statement

Genes annotated directly (45):
- LMAN2L (lectin, mannose binding 2 like): involved in, IMP PMID:12878160
- NDC1 (NDC1 transmembrane nucleoporin): involved in, NAS PMID:16600873
- ARRDC4 (arrestin domain containing 4): involved in, ISS; IEA
- SNX18 (sorting nexin 18): involved in, IMP PMID:29437695; IEA
- ZG16 (zymogen granule protein 16): involved in, TAS PMID:17307141
- MVP (major vault protein): involved in, NAS PMID:38612882
- MYH9 (myosin heavy chain 9): involved in, IMP PMID:16403913
- RAMP3 (receptor activity modifying protein 3): involved in, IDA PMID:10882736; IDA PMID:9620797; IBA
- LRP1B (LDL receptor related protein 1B): involved in, TAS PMID:10766186
- SNX4 (sorting nexin 4): involved in, IMP PMID:17994011; IMP PMID:32513819; IMP PMID:33468622; IEA; 1 more
- PARP4 (poly(ADP-ribose) polymerase family member 4): involved in, NAS PMID:38612882
- DENND10 (DENN domain containing 10): involved in, IMP PMID:30771381; IBA
- ARRDC1 (arrestin domain containing 1): involved in, IMP PMID:27462458
- RILP (Rab interacting lysosomal protein): involved in, NAS PMID:11179213
- TEP1 (telomerase associated protein 1): involved in, NAS PMID:38612882
- RAMP1 (receptor activity modifying protein 1): involved in, IDA PMID:10882736; IBA
- LIN7A (lin-7 cell polarity scaffold A): involved in, NAS PMID:15863617
- SNX7 (sorting nexin 7): involved in, IMP PMID:32513819; IBA
- SNX30 (sorting nexin family member 30): involved in, IMP PMID:32513819; IBA
- LRP2 (LDL receptor related protein 2): involved in, IDA (has input LEP; occurs in choroid plexus epithelial cell) PMID:17324488; IEA
- LIN7C (lin-7 cell polarity scaffold C): involved in, NAS PMID:15863617
- VAMP2 (vesicle associated membrane protein 2): involved in, IMP (part of eosinophil degranulation) PMID:16677249
- TOM1 (target of myb1 membrane trafficking protein): involved in, NAS PMID:14613930
- ARL6IP5 (ARF like GTPase 6 interacting protein 5): acts upstream of or within, IDA PMID:18167356
- CD3G (CD3 gamma subunit of T-cell receptor complex): involved in, IMP PMID:12794121
- MIA3 (MIA SH3 domain ER export factor 3): involved in, IMP PMID:19269366
- LIN7B (lin-7 cell polarity scaffold B): involved in, NAS PMID:15863617
- APBA1 (amyloid beta precursor protein binding family A member 1): involved in, NAS PMID:15863617
- VPS33B (VPS33B late endosome and lysosome associated): involved in, IMP PMID:15052268
- RD3 (RD3 regulator of GUCY2D): involved in, IMP PMID:21928830
- CENPF (centromere protein F): involved in, IDA PMID:12974617; IMP PMID:17600710
- CASK (calcium/calmodulin dependent serine protein kinase): involved in, NAS PMID:15863617
- RAMP2 (receptor activity modifying protein 2): involved in, IDA PMID:10882736; IDA PMID:9620797; IBA
- RCN3 (reticulocalbin 3): involved in, ISS; IEA
- CMTM6 (CKLF like MARVEL transmembrane domain containing 6): involved in, IMP PMID:28813417
- HSP90B1 (heat shock protein 90 beta family member 1): involved in, NAS PMID:15845869
- RAB7A (RAB7A, member RAS oncogene family): involved in, TAS PMID:19392663
- CEP290 (centrosomal protein 290): involved in, ISS
- PPT1 (palmitoyl-protein thioesterase 1): involved in, IMP PMID:10737604
- RAB38 (RAB38, member RAS oncogene family): involved in, NAS PMID:10910072
- SCAMP1 (secretory carrier membrane protein 1): involved in, IDA PMID:15840657; IEA
- HIKESHI (heat shock protein nuclear import factor hikeshi): involved in, IDA PMID:22541429
- CALCRL (calcitonin receptor like receptor): involved in, IDA PMID:9620797
- SCAMP2 (secretory carrier membrane protein 2): involved in, IDA PMID:15840657; IEA
- KIF3A (kinesin family member 3A): involved in, IMP (has end location cell-cell junction; has input CDH2; part of protein localization to cell junction) PMID:24338362

Genes annotated directly: involved in, IEA (41):
MLC1, SEC61G, SNX9, AP1S2, AP2A1, SNX21, AP3S2, SEC61A1, GDI1, COG2, KTN1, DUOXA2, SNX20, SEC61A2, AP2A2, AP1S3, SCAMP5, ARL8A, AP2S1, AP3S1, AP4B1, SEC62, UEVLD, IST1, AP4E1,
VPS35, AP4S1, RRBP1, SCAMP4, GNPTAB, ARL8B, AP1S1, SEL1L, GDI2, TSG101, SNX33, AP3D1, AP2B1, AP1B1, SCAMP3, DUOXA1

Genes annotated directly: involved in, IBA (7):
CHMP1A, CHMP1B, CHMP2A, CHMP2B, CHMP3, DENND10P1, RUFY1

Complexes and other annotated entities (4):
- LIN-10-LIN-2-LIN-7 complex, LIN7A variant: involved in, NAS PMID:15863617
- LIN-10-LIN-2-LIN-7 complex, LIN7B variant: involved in, NAS PMID:15863617
- LIN-10-LIN-2-LIN-7 complex, LIN7C variant: involved in, NAS PMID:15863617
- Vault ribonucleoprotein complex: involved in, NAS PMID:38612882

GO term: protein transport
The directed movement of proteins into, out of or within a cell, or between cells, by means of some agent such as a transporter or pore.
Identifier: GO:0015031
Parent terms: is a transport; is a intracellular protein localization; is a establishment of protein localization
Child terms with annotated genes: intracellular protein transport (497); protein secretion (91); protein import (7); symbiont intracellular protein transport in host (2); retrograde protein transport, ER to cytosol (19); transferrin transport (11); glycoprotein transport (3); opsin transport (1); lipoprotein transport (15); Golgi to plasma membrane protein transport (31); ubiquitin-dependent endocytosis (6); protein transport within extracellular region (1); protein transmembrane transport (70); microtubule-based protein transport (22); neurotransmitter receptor transport (17); cytosol to ERGIC protein transport (1)
